# melanoma, uveal, susceptibility to, 1

Organism: Homo sapiens
Source: GenCC gene-disease validity submissions

Genes (1):
- MBD4 (methyl-CpG binding domain 4, DNA glycosylase): limited (autosomal dominant, Ambry Genetics)

Identifier: MONDO:0011695
